Organism: Mus musculus
Source: miEAA, miRTarBase mature

microRNAs (1):
mmu-miR-383-5p

microRNA set: RBMS1
